# KLF2 (KLF transcription factor 2)

Organism: Homo sapiens
Source: ChEA3 tissue library, skin
Content: genes co-expressed with the factor in samples of this tissue

Co-expressed genes (300):
CCN1, SSTR1, DUSP1, ID1, CITED2, MIDN, RP11-192H23.4, ZFP36, SAPCD2P3, TBX3, PPP1R26P1, FOSB, RP11-253M7.3, SAMD11P1, RHOB, KLF6, SMAD7, SOCS3, ID3, C15orf40, METTL21A, HIC1, AMOTL2, MTND4P12, MT-ND5,
AMDHD1, YBX1P4, CSRNP1, SLC22A20P, DCLK2, RP11-567G24.1, KRT18P57, ADAMTS1, BBS5, CACNA1C, AC008522.1, U2AF1, TGFB1I1, TYRO3P, RP4-756H11.4, FMN2, RBPMS, SLC38A9, ARHGAP17, MAP3K12, CCDC71L, MNT, RGMB, PLEKHO1, MS4A4E,
GPR17, ABT1P1, MYADM, CDC42EP3P1, NAV1, NR4A1, TUBB3P2, RP11-1J11.1, JUND, ID2, ABHD17AP3, CSNK1D, ORC6, ZNF746, KCTD10, DLX2, ST3GAL2, CDC42EP3, ZBTB12BP, ENDOV, DMWD, CCN2, FLCN, PHLDB1, CTD-2522E6.4,
NUMBL, TSSC2, MT-ND1, RUNX1, GATD1, CCDC85B, PDLIM7, SIDT2, RASEF, PLXNA3, BRD2, METRNL, FBXL14, RP11-395C17.1, ALPK2, CTB-75G16.1, SPOCD1, SLC25A2, LMO7, SPEG, BICRA, CCDC85A, RP1-66H9.1, DPH1, AP1M1,
MAB21L1, DENND3, MT-ND4L, AC011999.1, TRPM4, FOSL1, CREB3L1, RP11-239C9.1, JUN, RP11-44D5.1, P3H1, HNRNPRP1, EXT1, CALD1, NCKAP5L, PCSK7, IER2, SLC7A5P2, DAB2, VASN, ZHX3, GOSR1, SLC16A3, BDNF, MARCKSL1P1,
TBC1D10A, DLC1, MEF2D, MESTP1, HYPK, RP11-39E3.4, DAGLB, RP11-974F13.5, VMP1, USP36, EML6, TLE4, BRD4, PRMT1P1, HAS1, TSPYL4, OXTR, ZFAND5, PROSER3, MT-ND3, MYL9, MTATP6P1, SRGAP1, CTC-571O20.1, SLFNL1,
JRK, ADAMTSL1, RUSC2, ACTG1P3, STX1B, OPA3, CAV3, PGAM1P5, NDEL1, TERT, RP11-823P9.3, IQCN, ATOH8, ALDH3B1, RP11-644F5.10, TMEM106A, FGF5, TAGLN, PCDHGC5, AFAP1, LMOD1, PCDH18, NEXN, ORAI2, TTLL3,
RP11-677O4.4, FBXL12, BMPR1AP1, AHRR, SHROOM3, GREM1, FOXL1, PCDH10, PXDC1, RP11-392O18.2, SIRT7, EFEMP2, MAU2, AL590235.1, DENND2B, MTCL1, SLC25A25, AC083855.5, CNN1, RP11-451F14.1, MAP2K3, PLEKHG2, PCDHGB8P, CTIF, CSRP1,
ETF1P2, LIMS2, FAM204CP, RP11-174O3.3, FAM43A, SCN8A, SEC24D, AK3P5, COL1A1, ASPSCR1, RP11-346C16.2, RP11-193I22.2, YPEL4, PEX26, CLN3, TPM2, CLK3, HNRNPMP1, PRRX2, STING1, RP11-397P13.6, MCCD1, TNFRSF1A, RP11-635N19.2, TUBB1,
JMJD6, CRIPTOP6, LBH, PLK3, RP13-672B3.5, ARHGAP22, GTF2IRD2, FERMT2, DSEL, PLAC9, BRD7P4, TPM1, SYDE1, SPACA6, PSG3, SYNJ2, MSRB3, SLC27A1, MGRN1, TRBV3-2, FOS, P3H4, WHAMMP3, SLC26A11, ATXN2,
RILPL2, PEAK1, ARID5A, MTCL2, PDE1C, AC012362.3, CYBC1, NR4A2, HECW1, MYLK, KCNMA1, WDR62, RASA4, MARVELD1, DUSP2, SERPINH1, RP11-286N22.8, TNS2, FZD7, PDLIM2, KLF3P1, MXRA8, TBC1D17, PABPC4L, RNASE10,
CSPG4P12, BCAR1, LOXL2, DMPK, TMPRSS9, NFKBIZ, ING5, CYB5R3, TCF25, EGR1, RP11-357G3.1, SGSH, RTL8C, RPS20P31, LINGO3, MEIS2, KCNN2, PRKCA, NIBAN3, CCDC9, S1PR3, ZNF444, TRIM56, MRTFA, NR2F2
